microRNA: gga-miR-1764-5p
Species: Gallus gallus
Database: miRDB v6.0
Method: targets predicted by MirTarget, scored from 50 to 100; a score above 80 is most likely real

Predicted targets, score 80 to 90 (27):
- GLRA2 (glycine receptor alpha 2)
- GABRR2 (gamma-aminobutyric acid type A receptor rho2 subunit)
- KATNAL1 (katanin catalytic subunit A1 like 1)
- SLA (Src like adaptor)
- LVRN (laeverin)
- MBP (myelin basic protein)
- JADE2 (jade family PHD finger 2)
- VPS53 (VPS53 subunit of GARP complex)
- THUMPD1 (THUMP domain containing 1)
- TECPR1 (tectonin beta-propeller repeat containing 1)
- ST6GAL2 (ST6 beta-galactoside alpha-2,6-sialyltransferase 2)
- CAMK2G (calcium/calmodulin dependent protein kinase II gamma)
- CD8A (CD8A molecule)
- SERPINB1 (serpin family B member 1)
- STK39 (serine/threonine kinase 39)
- PGRMC1 (progesterone receptor membrane component 1)
- SEMA3A (semaphorin 3A)
- RAD52 (RAD52 homolog, DNA repair protein)
- DENND2B (DENN domain containing 2B)
- MAPKAPK3 (MAPK activated protein kinase 3)
- NUGGC (nuclear GTPase, germinal center associated)
- POU2AF1 (POU class 2 homeobox associating factor 1)
- LOC422151 (fibronectin type III domain containing 3A-like)
- ASZ1 (ankyrin repeat, SAM and basic leucine zipper domain containing 1)
- ADAMTS12 (ADAM metallopeptidase with thrombospondin type 1 motif 12)
- SLC24A3 (solute carrier family 24 member 3)
- CCDC9B (CCDC9B coiled-coil domain containing 9B)

Predicted targets, score 90 to 100 (9):
- KPNA4 (karyopherin subunit alpha 4)
- PLEKHA5 (pleckstrin homology domain containing A5)
- LOC101749275 (uncharacterized LOC101749275)
- ZFC3H1 (zinc finger C3H1-type containing)
- APCDD1 (APC down-regulated 1)
- C11orf97 (chromosome 11 open reading frame 97)
- PDGFRA (platelet-derived growth factor receptor, alpha polypeptide)
- ZNF507 (zinc finger protein 507)
- RP9 (retinitis pigmentosa 9 (autosomal dominant))

Transcript models since retired from RefSeq, score 80 or more (50):
XM_015283077, XM_015288323, XM_015288308, XM_015291960, XM_015291896, XM_004949282, XM_015288317, XM_004949285, XM_421585, XM_015280446, XM_015291988, XM_001233410, XM_015294268, XM_004948746, XM_015288304, XM_015291870, XM_015288309, XM_004949283, XM_004941933, XM_015286488, XM_015278625, XM_015280450, XM_015280448, XM_004949281, XM_015280444,
XM_015291903, XM_015288310, XM_015291876, XM_015291924, XM_015291980, XM_015288311, XM_015288306, XM_015288307, XM_004949286, XM_015288313, XM_015295378, XM_004949280, XM_004944220, XM_015291953, XM_015291892, XM_015283741, XM_004940143, XM_015291883, XM_015280443, XM_004945102, XM_015291912, XM_015283742, XM_015280445, XM_015291932, XM_015291936
